positive regulation of CD4-positive, alpha-beta T cell costimulation
Mus musculus, Gene Ontology annotations

Any process that activates or increases the frequency, rate or extent of CD4-positive, alpha-beta T cell costimulation.

Identifier: GO:1900281
Synonyms: positive regulation of CD4-positive, alpha beta T cell costimulation; up regulation of CD4-positive, alpha beta T cell costimulation; up-regulation of CD4-positive, alpha beta T cell costimulation; upregulation of CD4-positive, alpha beta T cell costimulation
Parent terms: is a regulation of CD4-positive, alpha-beta T cell costimulation; is a positive regulation of CD4-positive, alpha-beta T cell activation; is a positive regulation of T cell costimulation
Regulates: positively regulates CD4-positive, alpha-beta T cell costimulation
Aspect: biological process
Evidence codes: IDA direct assay

Genes annotated directly (1):
- Tnfsf4 (tumor necrosis factor (ligand) superfamily, member 4): involved in, IDA PMID:20639485
